icosanoid biosynthetic process
Candida tropicalis MYA-3404, Gene Ontology annotations

The chemical reactions and pathways resulting in the formation of icosanoids, any of a group of C20 polyunsaturated fatty acids.

Identifier: GO:0046456
Synonyms: eicosanoid biosynthesis; eicosanoid biosynthetic process; eoxin biosynthesis; eoxin synthesis; icosanoid anabolism; icosanoid biosynthesis
Parent terms: is a icosanoid metabolic process; is a carboxylic acid biosynthetic process
Child terms with annotated genes: leukotriene biosynthetic process (1); prostanoid biosynthetic process (1)
Aspect: biological process
Evidence codes: IEA electronic annotation

Genes annotated directly (2):
- POT1 (acetyl-CoA C-acyltransferase): acts upstream of or within, IEA
- CTRG_02995 (multicopper oxidase): acts upstream of or within, IEA

Further genes annotated to more specific terms (2):
OLE2 LKH1
